# lipid translocation

Organism: Candida albicans SC5314
Source: Gene Ontology annotations
Aspect: biological process
Evidence codes: IMP mutant phenotype

The translocation, or flipping, of lipid molecules from one monolayer of a membrane bilayer to the opposite monolayer.

Genes annotated directly (1):
- RTA2 (phospholipid-translocating ATPase): acts upstream of or within, IMP PMID:19002381

Further genes annotated to more specific terms (15):
- CAALFM_C104340CA (uncharacterized protein)
- CAALFM_C504420WA (uncharacterized protein)
- CAALFM_CR04280CA (glycolipid translocation protein)
- CDC50 (aminophospholipid translocase regulatory protein)
- CDR1 (ATP-binding cassette multidrug transporter)
- CDR2 (Cdr2p)
- CDR3 (Cdr3p)
- DNF1
- DNF2
- DNF3
- DRS2
- FPK1
- IST2 (Ist2p)
- LEM3 (Lem3p)
- NEO1

Identifier: GO:0034204
Synonyms: intramembrane lipid transfer
Parent terms: is a lipid transport; is a regulation of membrane lipid distribution
Child terms with annotated genes: glycolipid translocation (2); phospholipid translocation (14); sphingolipid translocation (2)
